Organism: Mus musculus
Source: ChIP-Atlas target genes
Method: ChIP-seq peaks within 1 kb of the transcription start site, averaged over public experiments; at most 1,000 genes are listed

Genes ranked by mean peak score (1000):
Scn8a, Asmt, Sfi1, Dnajc3, Rap2a, Tdrd3, Stk24, Tmem192, Zfp1, Abcc4, Diaph3, Pdia5, Dynlt2a2, Dynlt2a3, Ermardl2, Gspt1, Spryd7, Uchl3, Psmd11, Wdfy2, Icmt, Cdt1, Samd8, Prdx6, Ube2g1,
Siva1, Klhl24, Atg16l1, Scrn3, Cirsr, Srp9, Atp13a1, Utp14b, Rbm34, Acsl3, Cnot1, Naf1, Dnajb12, Eif3b, Tpm3, Timm13, Rbm38, Mmp15, Fbxw9, Mto1, Mrm1, Hjurp, A730008H23Rik, Mxi1, Idh2,
Atg4d, Marchf11, Zfp869, Uqcrfs1, Noc4l, Mak16, Llph, Ddx51, Rab8a, Fam98c, Elmod2, D8Ertd738e, Pofut2, Dgke, Heatr3, Nr4a2, Hgh1, Gm51425, Ipo5, Ctsb, Cln5, Rtn3, Mzt1, Fpgs, Bora,
Spata33, Mtmr10, Ebpl, Chmp1a, Nup133, Lipt2, Cdkn2aip, Slc7a6, Ivns1abp, Golph3, Wbp11, Gabarapl2, Banp, BC049715, Nfatc2ip, Ndufaf6, Stk38, Matr3, Csnk2a1, Prkcz, Napa, Plpbp, Gm27021, Emc8, Cox4i1,
Ccdc102a, Btbd10, Cyld, Cep78, Adpgk, Pex39, Rpa2, Rab40c, Zbtb43, Serp1, Rpl19, Eif2a, Tcte3, Sugp1, Pprc1, Mau2, Ermardl1, Ttc39b, Trap1, Tmppe, Rnaseh2c, Nr1h2, Necap1, Klf7, Hap1,
Brwd1, Trim37, Psmd7, Uggt2, Trir, Tra2a, Tmem38b, Smim10l1, Immt, Eef1e1, Coq10b, Rab11fip1, Fmnl2, Thada, Ddx6, Ddx42, Ccdc47, Snip1, Frg1, Dusp1, Cyp51, Aprt, Actr1b, Slc26a2, Scai,
Mycbp2, Ddx39a, Rpl29, Pdxdc1, Mpv17l, Got2, Nopchap1, Clptm1, Usp22, Uqcc2, Erlin2, Xpnpep1, St3gal5, Gtpbp6, Edc3, Dhps, Cfap20, Tmem217, Tbc1d22b, Mettl2, Gpr180, 2310057M21Rik, Zfyve9, Srbd1, Sec61a2,
Pdcd2l, Map1lc3b, Brf1, Fus, Cdk10, 9430038I01Rik, Tasp1, Snx14, Med26, Hinfp, Fam177a2, Fam177a, Ddx46, Capn10, Zc3h7a, Ube2l3, Il17rd, Dynll2, Ythdf1, Wdr55, Smtnl2, Prkci, Nek2, Map3k2, Farsa,
Dync1h1, 2310033P09Rik, Zfp57, Pgls, Zfp871, Zdhhc1, Pbk, Npm3, Klhl36, Kat2a, Diaph1, Ddx24, Cpne3, Commd6, Aen, Spata13, Med9, Ermard, Sbf1, Polr2c, Mtpn, Mcfd2, Hspa4, Farp1, Dnajc19,
Clasp2, Tpm4, Tor1a, Tbc1d4, Rexo1, Paip2, Odf2, Nob1, Lrig2, Fam161b, Dhcr24, Cul5, Coq6, Clk1, Clec16a, Chka, Actn4, Tbl1xr1, Rpl11, Net1, Hexim2, 9130401M01Rik, Ypel2, Tsnaxip1, Rpl5,
Rpl32, Ranbp10, Nr2f6, Eif3h, Dnttip2, Snapc1, Slain1, Scaf4, Pskh1, Malt1, Eif3c, Tex2, Relt, Nup153, Nfyc, Ndfip2, Fkbp4, Fam222b, Ddx49, Cope, Coa6, Asxl2, Ankrd17, Eif3m, Dus2,
Dscc1, Ddx28, Ddx20, Cfdp1, Amotl2, Zmym1, Xrcc6, Ubr2, Tamm41, Ss18l1, Sik2, Rgl1, Psma7, Mthfd2, Micos10, Desi1, Crtap, Bcl10, Arpc5, Zfp996, Slc16a1, Rad23a, Pgam5, Marchf5, Lmnb2,
Kri1, Engase, Edc4, Cpeb3, Acp6, Terf1, Pim1, Mcph1, Ipo8, Ercc4, Dusp12, Dnajb1, Stat3, Qsox2, Pdcd5, Nrg1, Mlec, Gatad2a, Zfp451, Srsf5, Serpinb6a, Ripk1, Rerg, Psmd5, Psmc4,
Pdpr, Mta2, Kank2, Cox7a2, Cox14, Cherp, Sertad2, Rab11a, Nfat5, Nanp, Insig1, Gnpnat1, Esyt2, Eri1, Ddx10, Anapc10, Ahdc1, Abce1, Zfp180, Zc3h12c, Stim1, Sap130, Rpusd2, Rnf40, Riok1,
Plbd2, Pik3ca, Pgp, Kif5c, Ddx17, Cfap119, Cage1, Adss, Pibf1, Dis3, Ubc, Strbp, Stk25, Stard7, Rrp7a, Rab4a, Ppm1g, Pigq, Papss1, Mtx2, Itm2b, Exosc6, Eif4h, Dut, Cbr4,
Bicd2, Acin1, Zfta, 1700123O20Rik, Ss18l2, Sprtn, Rptor, Nr2c2ap, Exoc8, Eif3g, Ankrd10, Wiz, Tra2b, Slmap, Rpl9, Rab2a, Polr3h, Mtf1, Lman2, Lias, Hs6st3, Cnnm1, Bnip2, Wdr83os, Wdr83,
Timm9, Spry1, Slc18a1, Sgpl1, Rps15, Rnf166, Qki, Ptpa, Ndufv1, Naca, Eif3l, Ctu2, Crat, Cenpb, Ccdc142, Atp6v1b2, 2700049A03Rik, Utp4, Unc13b, Tmem258, Tgds, Rsbn1l, Rcan1, Rbsn, Prmt7,
Pacs1, Ostm1, Osbpl1a, Klf11, Kif21b, Htra2, Ganab, Fen1, Dync1li2, Derpc, Ddhd2, Chtf8, Bin3, Arhgap19, Abraxas1, Tomm70a, Snx4, Smarcb1, Slc35e2, Rbm26, Rangap1, Mob1b, Drg1, Cdca8, B3gnt9,
Airim, Timeless, Rhot1, Psmd4, Nudt16l1, Map6d1, Gnpat, Fgd4, Dnajc13, Cnn3, Ccdc88a, Arhgap35, Fsaf1, Vcp, Slc25a17, Sec23ip, Rpl10a, Pdap1, Mrpl27, Gpt2, Zfp268, Eme1, Crk, Cdk9, Bud31,
Zfp729a, Zfp512b, Xkr5, Vps8, Vps33a, Usp38, Ubxn1, Tmem229b, Tex261, Stx5a, Snrpa, Snapc4, Slc39a11, Sirt7, Sephs2, Rrp1, Psmb4, Ppp2r2d, Os9, Mapk1ip1, Lcorl, Hdac1, Gpc6, Gk5, Galnt2,
Dync1li1, Ddx1, Cog1, Bub1, BC024978, Atp5mf, Arvcf, A930018P22Rik, Tctn3, Slc20a1, Msh6, Homer3, Grpel1, Entpd1, Ddost, Akirin1, Zzef1, Tnip2, Tle1, Tlcd3a, Spg11, Shprh, Rpl13, Rexo2, Ppp1r2,
Pom121, Orai1, Mis18bp1, Med7, Map3k4, Ilrun, Hmbs, Efr3a, Dennd5b, Cyb5d2, Avl9, Vdac2, Uba2, Rab6a, Plk3, Mrpl20, Klc1, Herc4, Gtpbp1, Golga1, Cnot3, Cdc23, Cactin, Bfar, Basp1,
Brd10, Zdhhc24, Utp25, Tsfm, Tbc1d9, Snu13, Slirp, Sik1, Rab1a, Psmb10, Pa2g4, Nrp, Nelfa, Ncoa3, Naa60, Mrpl12, Mfn1, Mfap1b, Mat2a, Klhl12, Fut8, Cacybp, Alkbh1, Actn3, Stag1,
Slc35f5, Slc25a33, Sec14l1, Rps10, Notch2, Ncbp3, Naglu, Mrps2, Slc61a1, Lrrc20, Kif3b, Eaf2, Dusp28, Ajuba, Abraxas2, Zfp64, Tmco1, Snrpe, Sin3b, Rdh13, Ppm1e, Pin1, Phrf1, Slc71a2, Fam234b,
Dusp10, Cox7c, Cenpf, Asph, Arhgap26, 1700056E22Rik, Zfp668, Zdhhc5, Xbp1, Vps37c, Ubtd1, Trappc6b, Tpp2, Tmem231, Tax1bp1, Tasor, Tango6, Ppp4c, Pms1, Ormdl1, Nudt13, Nit2, Ninj1, Mms19, Jam2,
Ipo7, Hspa9, Epg5, Ap1g1, Ankle2, Actr10, Wipi2, Rnf138, Rheb, Rars1, Polg2, Nomo1, Nip7, Myo1d, H13, Gpatch8, Eif4a1, Dop1b, Cyth3, Coprs, Cog8, Chmp7, Cemip2, Celf1, Cdc16,
Atad3a, 1700030J22Rik, Tmem203, Tank, Slc66a1, Shq1, Rundc3b, Rbm19, Pygb, Pde5a, Ndor1, Naxd, Nasp, Lsm2, Lmo7, Lemd1, Ginm1, Gan, Emsy, Dimt1, Ankle1, Akr7a5, Abcg1, Vps4b, Utp18,
Tmem181a, Sppl2b, Rbm22, Ppp4r3b, Mbtd1, Lsm7, Lrch3, Hbegf, Ctcf, Chkb, Arf4, 9430015G10Rik, Zfp830, Zdhhc6, Xrn1, Wasl, Vti1a, Vps33b, Thoc3, Taf5, Supt4a, Slc12a4, Sec61a1, Rnaseh2b, Ranbp2,
Rab11b, Ppp2cb, P3h1, Ogfr, Nup35, Nsfl1c, Ndufb8, Mrps26, Khdrbs1, Ints6, Igsf8, Fbxo3, Exosc2, Cct6b, Bcar1, AU022252, 4931422A03Rik, Yif1a, Tuft1, Ttbk2, Trip4, Trim35, Slc35b2, Sel1l, Pxmp4,
Pip4p1, Mrps15, Lrp11, Heatr5a, Gm5165, Gcc2, Vcf1, Ehd1, Dsel, Mtnap1, Ccne1, Arpc2, Ap3s2, Zranb3, Zfp398, Zfp367, Zbtb7c, Stt3b, Scarb2, Rfwd3, Rfc5, R3hdm1, Pold3, Phf10, Oxa1l,
Osbpl8, Mtmr2, Kdg4, Mphosph8, Maff, Kank1, Il6st, Hnrnpdl, Hadhb, Hadha, Gtf2e2, Grk5, Atosa, Enoph1, Ei24, Ddx55, Ctnna3, Chuk, Cdc37l1, Atp5me, Zfp493, Trappc9, Slf2, Sh3bgrl2, Raf1,
Paxx, Ovca2, Nek1, Myl12b, Mfn2, Lrch1, Fbxo31, Fam53c, Eif2ak3, Dlc1, Chtop, Ccar2, C2cd2, Atp23, Ahnak, Abcc1, Wdr62, Txlna, Snw1, Smg1, Rspry1, Rpl31, Psme3ip1, Mycl, Ipo11,
Ifnar2, Bloc1s4, Zfp69, Ttc13, Tatdn3, Sesn2, Sae1, Pspc1, Psmd1, Ppp1r37, Pink1, Nsl1, Myo9b, Mvb12a, Ippk, Hsd17b12, Haus8, Gng12, Glg1, Cnot6l, Cmc1, Blcap, Arv1, Anapc1, Actl6a,
Uchl5, Ubxn11, Thap3, Tacc1, Smad1, Ro60, Ramac, Pi4k2b, Pcm1, Ncapg, Mri1, Lamp1, Commd2, Ccnb1, Actr3b, Zcchc10, Vcl, Tmem33, Tmed5, Spring1, Sp3, Rnft2, Rnf168, Prkrip1, Ppp1r15b,
Poc1b, Pick1, Nfatc3, Nemp1, Kif1c, Inca1, Galnt4, Faim, Dact2, Cks2, Ccdc18, Ap3d1, Agfg2, Zfp963, Zfp397, Whamm, Wdr26, Tmem184c, Snx8, Snx3, Slc25a40, Rps19bp1, Rps16, Rhbdf2, Rffl,
Relb, Ppp2r5c, Pomt2, Nxpe3, Msrb2, Mob3c, Lnpk, Klhl21, Inip, Hspa14, Gstz1, Dhx30, Ddit4, Dbf4, Cdnf, Brd7, 2410002F23Rik, Zfp146, Upf2, Rbm5, Pik3c3, Pag1, Paf1, Med29, Klhl18,
Kif9, Hhex, Macf1, Celsr1, Cdh1, Azin1, Zmynd19, Zfp882, Zfp141, Wdr36, Uqcrq, Unc13a, Trp53bp2, Tmod3, Tmem101, Tex30, Slc7a1, Serinc3, Sec61g, Ror2, Rab11fip5, Por, Pnisr, Pkp4, Pgam1,
Nelfb, Med6, Ldlrap1, Kifc5b, Jmy, Itga5, Hdgf, Hacd3, Fam13b, Dhtkd1, Dgat1, Dctd, Cystm1, Cox19, Ccdc148, Atxn1l, Atpaf1, Ankrd52, Twf1, Strip1, Strada, Spdye4b, Rbak, Rab40b, Ppp1r12b,
Ppp1r12a, Ppm1a, Myh9, Mtch2, Magoh, Klf5, Kdelr2, Hnrnpul1, Gosr1, Phaf1, Chd8, Ccdc166, Atxn2l, Ap1ar, Agrn, 1700025G04Rik, Wdr1, Vhl, Vegfc, Troap, Tfcp2, Tdrp, Smg8, Rps27a, Pisd,
Ndufb5, Mrps9, Mrps14, Mrpl47, Mrpl38, Mme, Gskip, Fahd2a, Dnph1, Ddx19a, Dcaf7, Clic4, Clhc1, Cand1, C2cd5, Brca2, Atp5f1b, Atg2b, Atf6b, Zfp251, Zfp212, Zcchc9, Wsb2, Usp14, Urgcp

Factor: Sirt6 (sirtuin 6)
